mmp14a
Danio rerio, FishEnrichr library GO Biological Process 2018

Set type: genes annotated to a Gene Ontology biological process

Genes (59):
- acvr1l (activin A receptor, type 1 like)
- adgra3 (adhesion G protein-coupled receptor A3)
- afp4 (antifreeze protein type IV)
- arnt2 (aryl hydrocarbon receptor nuclear translocator 2)
- ccdc80l1 (coiled-coil domain containing 80 like 1)
- chrna1 (cholinergic receptor nicotinic alpha 1 subunit)
- col2a1a (collagen, type II, alpha 1a)
- col4a5 (collagen type IV alpha 5 chain)
- col4a6 (collagen, type IV, alpha 6)
- csrp1a (cysteine and glycine rich protein 1a)
- dcc (DCC netrin 1 receptor)
- def6a (DEF6 guanine nucleotide exchange factor a)
- disc1 (DISC1 scaffold protein)
- dsc2l (desmocollin 2 like)
- e2f7 (E2F transcription factor 7)
- e2f8 (E2F transcription factor 8)
- efna3b (ephrin A3b)
- ephb3a (eph receptor B3a)
- fzd2 (frizzled class receptor 2)
- fzd7a (frizzled class receptor 7a)
- fzd7b (frizzled class receptor 7b)
- gdf3 (growth differentiation factor 3)
- hif1ab (hypoxia inducible factor 1 subunit alpha b)
- invs (inversin)
- iqgap3 (IQ motif containing GTPase activating protein 3)
- kif5aa (kinesin family member 5A, a)
- kif5ab (kinesin family member 5A, b)
- lamc1 (laminin subunit gamma 1)
- mks1 (MKS transition zone complex subunit 1)
- mmp25b (matrix metallopeptidase 25b)
- mxtx2 (mix-type homeobox gene 2)
- mycbp2 (MYC binding protein 2)
- ngfra (nerve growth factor receptor a (TNFR superfamily, member 16))
- ngfrb (nerve growth factor receptor b)
- nrp2b (neuropilin 2b)
- nrxn2a (neurexin 2a)
- plod3 (procollagen-lysine, 2-oxoglutarate 5-dioxygenase 3)
- plxnb1b (plexin b1b)
- plxnb2a.1 (plexin b2a, tandem duplicate 1)
- plxnb2b (plexin b2b)
- plxnb3 (plexin B3)
- plxnc1 (plexin C1)
- ptprea (protein tyrosine phosphatase receptor type Ea)
- ptpreb (protein tyrosine phosphatase receptor type Eb)
- rbpms2a (RNA binding protein, mRNA processing factor 2a)
- rbpms2b (RNA binding protein, mRNA processing factor 2b)
- rock2a (rho-associated, coiled-coil containing protein kinase 2a)
- setdb2 (SET domain bifurcated histone lysine methyltransferase 2)
- si:dkey-246i14
- smad5 (SMAD family member 5)
- stat3 (signal transducer and activator of transcription 3 (acute-phase response factor))
- tab2 (TGF-beta activated kinase 1 (MAP3K7) binding protein 2)
- tdgf1 (teratocarcinoma-derived growth factor 1)
- tenm3 (teneurin transmembrane protein 3)
- tenm4 (teneurin transmembrane protein 4)
- tnika (TRAF2 and NCK interacting kinase a)
- vangl2 (VANGL planar cell polarity protein 2)
- wnt5b (wingless-type MMTV integration site family, member 5b)
- yes1 (YES proto-oncogene 1, Src family tyrosine kinase)
